Disease: apraxia
Species: Rattus norvegicus
Database: Alliance of Genome Resources disease annotations
Description: An agnosia that is a loss of the ability to map out physical actions in order to repeat them in functional activities.
Identifier: DOID:0060135
Synonyms: apraxia of phonation; apraxias; articulatory apraxia; Articulatory Dyspraxia; articulatory dyspraxias; CAS
Parent terms: is a agnosia; is a Psychomotor Disorders
Child terms with annotated genes: early-onset ataxia with oculomotor apraxia and hypoalbuminemia (1); spinocerebellar ataxia with axonal neuropathy 2 (1); ataxia-oculomotor apraxia 3 (1); Wieacker-Wolff syndrome (1); ocular motor apraxia, Cogan type (1); ataxia-oculomotor apraxia 4 (1); speech-language disorder-1 (1)
Evidence codes: IEA electronic annotation

Associated genes (1):
- Smg9 (SMG9 nonsense mediated mRNA decay factor): implicated via orthology, IEA based on SMG9 (Hsa)

Further genes annotated to more specific terms (7):
Aptx, Dscaml1, Foxp2, Pik3r5, Pnkp, Setx, Zc4h2
